microRNA set: NONHSAG022997
Species: Homo sapiens
Database: miEAA, NPInter mature

microRNAs (3):
hsa-miR-22-3p, hsa-miR-330-3p, hsa-miR-326
